Organism: Caenorhabditis elegans
Source: WormEnrichr library GO Biological Process 2018
Set type: genes annotated to a Gene Ontology biological process

Genes (10):
asic-1, ced-4, dhs-21, fos-1, him-6, ipla-1, mcu-1, spas-1, spp-3, tsp-21

Gene set: protein homooligomerization (GO:0051260)
